Organism: Rattus norvegicus
Source: miEAA, RNALocate precursor

microRNAs (1):
- rno-mir-338

microRNA set: Mitochondrion
